GO term: branch elongation involved in ureteric bud branching
Species: Sus scrofa
Database: Gene Ontology annotations
Description: The growth of a branch of the ureteric bud along its axis.
Identifier: GO:0060681
Parent terms: is a branch elongation of an epithelium; part of branching involved in ureteric bud morphogenesis; part of ureteric bud elongation
Aspect: biological process
Evidence codes: IEA electronic annotation; ISS sequence or structural similarity

Genes annotated directly (1):
- FGF1 (fibroblast growth factor 1): involved in, IEA; ISS
